Phenotype: abnormal hepatocyte morphology
Species: Mus musculus
Database: Mouse Genome Informatics, Mammalian Phenotype annotations of single-gene genotypes
Description: any structural anomaly of the main structural specialized epithelial cells which normally organize into interconnected plates called lobules
Identifier: MP:0000607
Parent terms: is a abnormal liver lobule morphology
Child terms with annotated genes: decreased hepatocyte number (15); dissociated hepatocytes (5); Mallory bodies (3); abnormal hepatocyte mitochondrial morphology (26); increased hepatocyte karyomegaly (5)

Genes whose perturbation gives this phenotype (123):
- Abcb10 (ATP-binding cassette, sub-family B member 10): Abcb10<tm1.2Tafu>/Abcb10<tm1.2Tafu> PMID:24421385
- Abcb11 (ATP-binding cassette, sub-family B member 11): Abcb11<tm1Wng>/Abcb11<tm1Wng> PMID:11172067
- Abcb4 (ATP-binding cassette, sub-family B member 4): Abcb4<tm1Bor>/Abcb4<tm1Bor> PMID:8106172; Abcb4<tm1Bor>/Abcb4<tm1Bor> PMID:21292027
- Abcg2 (ATP binding cassette subfamily G member 2 (Junior blood group)): Abcg2<tm1.1Ssf>/Abcg2<tm1.1Ssf> PMID:23954234
- Abl1 (Abl proto-oncogene 1, non-receptor tyrosine kinase): Abl1<tm1Mlg>/Abl1<tm1Mlg> PMID:2065352
- Acbd5 (acyl-Coenzyme A binding domain containing 5): Acbd5<tm1a(EUCOMM)Wtsi>/Acbd5<tm1a(EUCOMM)Wtsi> PMID:33244184
- Acox1 (acyl-Coenzyme A oxidase 1, palmitoyl): Acox1<lampe1>/Acox1<lampe1> PMID:21760938
- Ada (adenosine deaminase): Ada<tm1Mw>/Ada<tm1Mw> PMID:7731963
- Adam29 (a disintegrin and metallopeptidase domain 29): Adam29<em1Otin>/Adam29<em1Otin> PMID:38966569
- Agl (amylo-1,6-glucosidase, 4-alpha-glucanotransferase): Agl<tm1Geno>/Agl<tm1Geno> PMID:25092169; Agl<tm1a(EUCOMM)Wtsi>/Agl<tm1a(EUCOMM)Wtsi> PMID:24613482
- Ahr (aryl-hydrocarbon receptor): Ahr<tm1Gonz>/Ahr<tm1Gonz> PMID:7732381; Ahr<tm1Bra>/Ahr<tm1Bra> PMID:10973493
- Alms1 (ALMS1, centrosome and basal body associated): Alms1<foz>/Alms1<foz> PMID:16516152
- Amfr (autocrine motility factor receptor): Amfr<Gt(IST12797A11)Tigm>/Amfr<Gt(IST12797A11)Tigm> PMID:25789613
- Arg1 (arginase, liver): Arg1<tm1Rki>/Arg1<tm1Rki> PMID:12052859
- Arsg (arylsulfatase G): Arsg<tm1Tdi>/Arsg<tm1Tdi> PMID:22689975
- Atg5 (autophagy related 5): Atg5<tm1Nmz>/Atg5<tm1Nmz> PMID:16625204
- Atp7b (ATPase, copper transporting, beta polypeptide): Atp7b<tx>/Atp7b<tx> PMID:8040371
- Bcs1l (BCS1 homolog, ubiquinol-cytochrome c reductase complex chaperone): Bcs1l<tm1.1Levp>/Bcs1l<tm1.1Levp> PMID:28424480
- Bin3 (bridging integrator 3): Bin3<tm1Gcp>/Bin3<tm1Gcp> PMID:18339847
- Bpnt1 (3'(2'), 5'-bisphosphate nucleotidase 1): Bpnt1<tm1Yrk>/Bpnt1<tm1Yrk> PMID:23479625
- Brd4 (bromodomain containing 4): Brd4<Gt(pGT1.8TM)ST132Nimr>/Brd4<+> PMID:11997514
- Cblif (cobalamin binding intrinsic factor): Cblif<tm1a(KOMP)Wtsi>/Cblif<tm1a(KOMP)Wtsi> PMID:27329747
- Cbs (cystathionine beta-synthase): Cbs<tm1Unc>/Cbs<tm1Unc> PMID:7878023; Cbs<tm1Unc>/Cbs<+> PMID:7878023
- Cdkn1b (cyclin dependent kinase inhibitor 1B): Cdkn1b<tm1Mlf>/Cdkn1b<tm1Mlf> PMID:8646781
- Cebpa (CCAAT/enhancer binding protein alpha): Cebpa<tm1Gjd>/Cebpa<tm1Gjd> PMID:7652557; Cebpa<tm1Kgx>/Cebpa<tm1Kgx> PMID:8798745; Cebpa<tm5Nerl>/Cebpa<tm5Nerl> PMID:17290224
- Cftr (CF transmembrane conductance regulator): Cftr<tm3Hgu>/Cftr<tm3Hgu> PMID:8605891
- Clca2 (chloride channel accessory 2): Clca2<tm1Dgen>/Clca2<tm1Dgen>
- Cln3 (CLN3 lysosomal/endosomal transmembrane protein, battenin): Cln3<tm1.1Mem>/Cln3<tm1.1Mem> PMID:12374761
- Colgalt1 (collagen beta(1-O)galactosyltransferase 1): Colgalt1<tm1.1Gpt>/Colgalt1<tm1.1Gpt> PMID:31759980
- Cp (ceruloplasmin): Cp<tm1Yos>/Cp<tm1Yos> PMID:12393173
- Creld2 (cysteine-rich with EGF-like domains 2): Creld2<tm1.1Emass>/Creld2<tm1.1Emass> PMID:34549824
- Crp (C-reactive protein, pentraxin-related): Crp<em1Wuy>/Crp<em1Wuy> PMID:34536564
- Cthrc1 (collagen triple helix repeat containing 1): Cthrc1<tm1Vli>/Cthrc1<tm1Vli> PMID:23056600
- Cyp2e1 (cytochrome P450, family 2, subfamily e, polypeptide 1): Cyp2e1<tm1Gonz>/Cyp2e1<tm1Gonz> PMID:17093202
- Dguok (deoxyguanosine kinase): Dguok<tm1.1Anka>/Dguok<tm1.1Anka> PMID:31127938
- Egfr (epidermal growth factor receptor): Egfr<tm1Mag>/Egfr<tm1Mag> PMID:7618084
- Entpd5 (ectonucleoside triphosphate diphosphohydrolase 5): Entpd5<tm1Rre>/Entpd5<tm1Rre> PMID:19176496
- Ercc1 (excision repair cross-complementing rodent repair deficiency, complementation group 1): Ercc1<tm2Jhjh>/Ercc1<tm2Jhjh> PMID:9197240; Ercc1<tm1Jhjh>/Ercc1<tm1Jhjh> PMID:22701168; Ercc1<tm2Jhjh>/Ercc1<tm2Jhjh> PMID:22701168; 1 more
- Ercc5 (excision repair cross-complementing rodent repair deficiency, complementation group 5): Ercc5<tm1Shm>/Ercc5<tm1Shm> PMID:10022922
- Esrp2 (epithelial splicing regulatory protein 2): Esrp2<tm1(KOMP)Vlcg>/Esrp2<tm1(KOMP)Vlcg> PMID:26531099
- Fah (fumarylacetoacetate hydrolase): Fah<tm1Mgo>/Fah<tm1Mgo> PMID:18598944; Fah<tm1Mgo>/Fah<tm1Mgo> PMID:7545495
- Fas (Fas cell surface death receptor): Fas<tm1Osa>/Fas<tm1Osa> PMID:7581453; Fas<lpr>/Fas<lpr> PMID:16118350
- Fasl (Fas ligand): Fasl<gld>/Fasl<gld> PMID:16118350
- Foxm1 (forkhead box M1): Foxm1<tm1Cle>/Foxm1<tm1Cle> PMID:9843684
- Glb1 (galactosidase, beta 1): Glb1<tm1Jmat>/Glb1<tm1Jmat> PMID:11578847
- Glmp (glycosylated lysosomal membrane protein): Glmp<Gt(P084H04)Wrst>/Glmp<Gt(P084H04)Wrst> PMID:31661432
- Golga2 (golgin A2): Golga2<tm1(KOMP)Vlcg>/Golga2<tm1(KOMP)Vlcg> PMID:29128360
- Golm1 (golgi membrane protein 1): Golm1<Gt(KST273)Byg>/Golm1<Gt(KST273)Byg> PMID:18830387
- Gpam (glycerol-3-phosphate acyltransferase, mitochondrial): Gpam<tm1.1Dali>/Gpam<tm1.1Dali> PMID:18339309
- Grn (granulin): Grn<tm1.1Geno>/Grn<tm1.1Geno> PMID:22733568
- Gsk3b (glycogen synthase kinase 3 beta): Gsk3b<tm1Jrw>/Gsk3b<tm1Jrw> PMID:10894547
- Gtf2ird1 (general transcription factor II I repeat domain-containing 1): Gtf2ird1<Tg(Alb1-Myc)166.8Sst>/Gtf2ird1<+> PMID:8701981
- Hadha (hydroxyacyl-CoA dehydrogenase trifunctional multienzyme complex subunit alpha): Hadha<tm1Jib>/Hadha<tm1Jib> PMID:11390422
- Hexa (hexosaminidase A): Hexa<tm1Cota>/Hexa<tm1Cota> PMID:8747922
- Hexb (hexosaminidase B): Hexb<tm1Rlp>/Hexb<tm1Rlp> PMID:7550345
- Hgf (hepatocyte growth factor): Hgf<tm1Cbm>/Hgf<tm1Cbm> PMID:7854452
- Hgsnat (heparan-alpha-glucosaminide N-acetyltransferase): Hgsnat<tm1a(EUCOMM)Wtsi>/Hgsnat<tm1a(EUCOMM)Wtsi> PMID:27491071
- Hhex (hematopoietically expressed homeobox): Hhex<tm1Ngu>/Hhex<tm1Ngu> PMID:11027604
- Hjv (hemojuvelin BMP co-receptor): Hjv<tm1Nca>/Hjv<tm1Nca> PMID:20200349
- Hmgcl (3-hydroxy-3-methylglutaryl-Coenzyme A lyase): Hmgcl<tm1Gam>/Hmgcl<tm1Gam> PMID:9817922; Hmgcl<tm1Gam>/Hmgcl<+> PMID:9817922
- Hnf1a (HNF1 homeobox A): Hnf1a<tm1.1Ylee>/Hnf1a<tm1.1Ylee> PMID:9566924
- Hr (Hr, lysine demethylase and nuclear receptor corepressor): Hr<USP>/Hr<USP> PMID:7640630
- Ikbkb (inhibitor of kappaB kinase beta): Ikbkb<tm1Mka>/Ikbkb<tm1Mka> PMID:10359587; Ikbkb<tm1Trk>/Ikbkb<tm1Trk> PMID:10229185
- Jak1 (Janus kinase 1): Jak1<M1Mhda>/Jak1<+> PMID:23791841
- Kmt2b (lysine (K)-specific methyltransferase 2B): Kmt2b<Gena263>/Kmt2b<+> PMID:23826075
- Krt18 (keratin 18): Krt18<tm1Tmm>/Krt18<tm1Tmm> PMID:27689336; Krt18<tm1Tmm>/Krt18<+> PMID:27689336
- Krt8 (keratin 8): Krt8<tm1Rgo>/Krt8<tm1Rgo> PMID:11514590
- Lgals3 (lectin, galactose binding, soluble 3): Lgals3<tm1Ftl>/Lgals3<tm1Ftl> PMID:17029217
- Lif (leukemia inhibitory factor): Lif<tm1Stw>/Lif<tm1Stw> PMID:15702085
- Lipa (lipase A, lysosomal acid type): Lipa<tm1Hodu>/Lipa<tm1Hodu> PMID:11290820
- Mad2l1bp (MAD2L1 binding protein): Mad2l1bp<tm1.2Itl>/Mad2l1bp<tm1.2Itl> PMID:27374329
- Man2b1 (mannosidase 2, alpha B1): Man2b1<tm1Psa>/Man2b1<tm1Psa> PMID:10400983
- Man2c1 (mannosidase, alpha, class 2C, member 1): Man2c1<tm1.1Tbec>/Man2c1<tm1.1Tbec> PMID:24550399
- Manba (mannosidase, beta A, lysosomal): Manba<tm1Khf>/Manba<tm1Khf> PMID:16377659
- Mfsd1 (major facilitator superfamily domain containing 1): Mfsd1<tm1a(KOMP)Wtsi>/Mfsd1<tm1a(KOMP)Wtsi> PMID:31661432
- Mpv17 (MpV17 mitochondrial inner membrane protein): Mpv17/Mpv17 PMID:18818194
- Mrps12 (mitochondrial ribosomal protein S12): Mrps12<em1.2Afi>/Mrps12<em1.2Afi> PMID:31721250
- Mrs2 (MRS2 magnesium transporter): Mrs2<em1Muma>/Mrs2<em1Muma> PMID:33035451
- Mst1 (macrophage stimulating 1 (hepatocyte growth factor-like)): Mst1<tm1Jab>/Mst1<tm1Jab> PMID:9486989
- Naglu (alpha-N-acetylglucosaminidase (Sanfilippo disease IIIB)): Naglu<tm1Efn>/Naglu<tm1Efn> PMID:10588735
- Ncoa6 (nuclear receptor coactivator 6): Ncoa6<tm2Jxu>/Ncoa6<tm2Jxu> PMID:17908797
- Ncor1 (nuclear receptor co-repressor 1): Ncor1<tm1Rsd>/Ncor1<tm1Rsd> PMID:11030619
- Nos1 (nitric oxide synthase 1, neuronal): Nos1<tm1Plh>/Nos1<tm1Plh> PMID:18206129
- Nos3 (nitric oxide synthase 3, endothelial cell): Nos3<tm1Plh>/Nos3<tm1Plh> PMID:18206129
- Npc1 (NPC intracellular cholesterol transporter 1): Npc1<m1N>/Npc1<m1N> PMID:26019327; Npc1<tm1.1Dso>/Npc1<tm1.1Dso> PMID:26019327
- Nr1h4 (nuclear receptor subfamily 1, group H, member 4): Nr1h4<tm1.2Auw>/Nr1h4<tm1.2Auw> PMID:19815629
- Pemt (phosphatidylethanolamine N-methyltransferase): Pemt<tm1J>/Pemt<tm1J> PMID:12668679
- Pex11a (peroxisomal biogenesis factor 11 alpha): Pex11a<tm1Itl>/Pex11a<tm1Itl> PMID:23169785
- Phip (pleckstrin homology domain interacting protein): Phip<Gt(RRJ571)Byg>/Phip<Gt(RRJ571)Byg> PMID:20816727
- Pitpna (phosphatidylinositol transfer protein, alpha): Pitpna<tm1Vab>/Pitpna<tm1Vab> PMID:12788952; Pitpna<Gt(OST1152)Lex>/Pitpna<Gt(OST1152)Lex> PMID:12788952
- Ppara (peroxisome proliferator activated receptor alpha): Ppara<tm1Gonz>/Ppara<tm1Gonz> PMID:7539101
- Pparg (peroxisome proliferator activated receptor gamma): Pparg<tm2(tTA)Yba>/Pparg<+> PMID:17921248
- Psap (prosaposin): Psap<tm1Suz>/Psap<tm1Suz> PMID:9678511
- Pygl (liver glycogen phosphorylase): Pygl<tm1a(KOMP)Wtsi>/Pygl<tm1a(KOMP)Wtsi> PMID:31701076
- Raf1 (Raf1 proto-oncogene, serine/threonine kinase): Raf1<tm1Bacc>/Raf1<tm1Bacc> PMID:11296228
- Rb1 (RB transcriptional corepressor 1): Rb1<tm1Tyj>/Rb1<tm2Tyj> PMID:7925270
- Rb1cc1 (RB1-inducible coiled-coil 1): Rb1cc1<tm1.2Guan>/Rb1cc1<tm1.2Guan> PMID:17015619
- Rela (Rela proto-oncogene, NFKB subunit): Rela<tm1Yuo>/Rela<tm1Yuo> PMID:9120401
- Rgn (regucalcin): Rgn<tm1Aish>/Y PMID:14975739
- Rps6 (ribosomal protein S6): Rps6<tm1Om>/Rps6<tm1Om> PMID:16166381
- Rtn4rl1 (reticulon 4 receptor-like 1): Rtn4rl1<Gt(OST188035)Lex>/Rtn4rl1<Gt(OST188035)Lex>
- Scp2 (sterol carrier protein 2, liver): Scp2<tm1Fsch>/Scp2<tm1Fsch> PMID:17609524
- Serac1 (serine active site containing 1): Serac1<em1Bcgen>/Serac1<em1Bcgen> PMID:35235340
- Sidt2 (SID1 transmembrane family, member 2): Sidt2<tm1.1Hzha>/Sidt2<tm1.1Hzha> PMID:27233614
- Sik3 (SIK family kinase 3): Sik3<tm1Htake>/Sik3<tm1Htake> PMID:22662228
- Sirt7 (sirtuin 7): Sirt7<tm1Fwa>/Sirt7<tm1Fwa> PMID:24210820
- Skp2 (S-phase kinase-associated protein 2): Skp2<tm1Kin>/Skp2<tm1Kin> PMID:10790373
- Slc22a5 (solute carrier family 22 (organic cation transporter), member 5): Slc22a5<jvs>/Slc22a5<jvs> PMID:3352223
- Slc27a5 (solute carrier family 27 (fatty acid transporter), member 5): Slc27a5<tm1Asta>/Slc27a5<tm1Asta> PMID:16618416
- Slc30a10 (solute carrier family 30, member 10): Slc30a10<tm1.1Sommu>/Slc30a10<tm1.1Sommu> PMID:28461334
- Sod2 (superoxide dismutase 2, mitochondrial): Sod2<tm1Leb>/Sod2<tm1Leb> PMID:8790408
- Sox17 (SRY (sex determining region Y)-box 17): Sox17<tm1Ysk>/Sox17<+> PMID:23293295
- Tab2 (TGF-beta activated kinase 1/MAP3K7 binding protein 2): Tab2<tm1Aki>/Tab2<tm1Aki> PMID:12556483
- Tcra-J (T cell receptor alpha, joining region): Tcra-J<tm1Tgi>/Tcra-J<tm1Tgi> PMID:16118350
- Tk2 (thymidine kinase 2, mitochondrial): Tk2<tm1Anka>/Tk2<tm1Anka> PMID:18434326
- Tlr2 (toll-like receptor 2): Tlr2<tm1Aki>/Tlr2<tm1Aki> PMID:16118350
- Tlr4 (toll-like receptor 4): Tlr4<Lps-d>/Tlr4<Lps-d> PMID:16118350
- Ttc7 (tetratricopeptide repeat domain 7): Ttc7<hea>/Ttc7<hea> PMID:15155459
- Twist2 (twist basic helix-loop-helix transcription factor 2): Twist2<tm1(cre)Dor>/Twist2<tm1(cre)Dor> PMID:12553906
- Tysnd1 (trypsin domain containing 1): Tysnd1<tm1.1Arte>/Tysnd1<tm1.1Arte> PMID:23459139
- Vps54 (VPS54 GARP complex subunit): Vps54<wr>/Vps54<wr> PMID:7416238
- Vti1b (vesicle transport through interaction with t-SNAREs 1B): Vti1b<tm1Gfvm>/Vti1b<tm1Gfvm> PMID:12861006
- Wasf1 (WASP family, member 1): Wasf1<Gt(VICTR37)1Kwak>/Wasf1<Gt(VICTR37)1Kwak> PMID:12716942

Further genes annotated to more specific terms (28):
Acad8 Akt1 Atf4 Birc6 Cluh Ercc4 Fan1 Gfer Ghitm Gstz1 Hint2 Iqgap2 Jarid2 Jun Lrp1 Map2k4 Mdk Mmut Pdss2 Pkd1 Pmm2 Pptc7 Pros1 Ptcd1 Sesn2
Slc13a5 Sucla2 Them4
